Compound: WR99210
Species: Homo sapiens
Database: DSigDB
Evidence: Therapeutic Target Database

Multitarget (2):
- IL12A (interleukin 12A)
- IL23A (interleukin 23 subunit alpha)

Drug s (2):
- IL12A (interleukin 12A)
- IL23A (interleukin 23 subunit alpha)

Inhibitor (2):
- PDF (peptide deformylase, mitochondrial)
- DHFR (dihydrofolate reductase)
